Compound: PD170554
Species: Homo sapiens
Database: Probes & Drugs

Targets (4):
- LOX (lysyl oxidase): biochemical pActivity 6.11
- ALOX15 (arachidonate 15-lipoxygenase): biochemical pActivity 6.11
- MAOA (monoamine oxidase A): biochemical pActivity 4.51
- LOXL2 (lysyl oxidase like 2): covalent; biochemical pActivity 6.16; cellular pActivity 6.16
